BAIAP3 (Homo sapiens): relations recorded in curated interaction databases

BAIAP3 interacts with ADGRB1 (IntAct/BioGRID/HPRD) [PMID 9790924]; APEX1 (BioGRID) [PMID 28986522]; DDX39A (BioGRID) [PMID 32393512]; ERBB2 (IntAct) [PMID 25640309]; HNRNPL (BioGRID) [PMID 28611215]; PHB1 (IntAct/BioGRID) [PMID 30021884].